# odontoblast differentiation

Organism: Mus musculus
Source: Gene Ontology annotations
Aspect: biological process
Evidence codes: IBA biological aspect of ancestor; IDA direct assay; IEA electronic annotation; IMP mutant phenotype; ISO sequence orthology

The process in which a relatively unspecialized cell of neural crest origin acquires the specialized features of an odontoblast, a cell on the outer surface of the dental pulp whose biological function is the creation of dentin.

Genes annotated directly (8):
- Tgfb1 (transforming growth factor, beta 1): involved in, IMP PMID:33548622
- Smad2 (SMAD family member 2): involved in, IMP PMID:33548622
- Ift80 (intraflagellar transport 80): acts upstream of or within, IMP PMID:30683845
- Dspp (dentin sialophosphoprotein): acts upstream of or within, IMP PMID:25027178 | involved in, IBA
- Dlx3 (distal-less homeobox 3): acts upstream of or within, IMP (occurs in molar) PMID:22351765 | involved in, IMP PMID:22351765
- Lef1 (lymphoid enhancer binding factor 1): involved in, ISO
- Fam20c (FAM20C, golgi associated secretory pathway kinase): acts upstream of or within, IDA PMID:17369251 | involved in, IEA
- Mir875 (microRNA 875): involved in, IDA PMID:32188878

Identifier: GO:0071895
Parent terms: is a neuroepithelial cell differentiation
